Organism: Mus musculus
Source: Gene Ontology annotations
Aspect: biological process
Evidence codes: IMP mutant phenotype

Genes annotated directly (1):
- Kpna6 (karyopherin subunit alpha 6): acts upstream of or within, IMP PMID:28189564

GO term: symbiont-mediated perturbation of host defenses
A process in which a symbiont alters or subverts the normal execution of a host organism's defense response. The host defense response is mounted by the host in response to the presence of the symbiont. The host is defined as the larger of the organisms involved in a symbiotic interaction.
Identifier: GO:0030682
Synonyms: mitigation of host defenses by symbiont; perturbation of host defenses by symbiont
Parent terms: is a symbiont-mediated response to host defenses
